destructive
Homo sapiens, Harmonizome dataset GeneRIF Biological Term Annotations

Set type: biological term
Association: gene-biological term associations from literature-supported statements describing functions of genes
Measurement: association by literature curation

Genes (32):
- ADAM10 (ADAM metallopeptidase domain 10)
- ADAM12 (ADAM metallopeptidase domain 12)
- ADAM17 (ADAM metallopeptidase domain 17)
- ADAMTS4 (ADAM metallopeptidase with thrombospondin type 1 motif 4)
- ADORA2B (adenosine A2b receptor)
- ATM (ATM serine/threonine kinase)
- BECN1 (beclin 1)
- BID (BH3 interacting domain death agonist)
- BIRC5 (baculoviral IAP repeat containing 5)
- CXCL10 (C-X-C motif chemokine ligand 10)
- ENTPD1 (ectonucleoside triphosphate diphosphohydrolase 1)
- FLT3LG (fms related receptor tyrosine kinase 3 ligand)
- IL18 (interleukin 18)
- IL23A (interleukin 23 subunit alpha)
- IL2RA (interleukin 2 receptor subunit alpha)
- IL3 (interleukin 3)
- KLRB1 (killer cell lectin like receptor B1)
- MAPK9 (mitogen-activated protein kinase 9)
- MMP1 (matrix metallopeptidase 1)
- MMP9 (matrix metallopeptidase 9)
- OSCAR (osteoclast associated Ig-like receptor)
- PTPA (protein phosphatase 2 phosphatase activator)
- RAG1 (recombination activating 1)
- S100B (S100 calcium binding protein B)
- SMC3 (structural maintenance of chromosomes 3)
- TGFB1 (transforming growth factor beta 1)
- TIMP1 (TIMP metallopeptidase inhibitor 1)
- TIMP2 (TIMP metallopeptidase inhibitor 2)
- TNF (tumor necrosis factor)
- TNFRSF1A (TNF receptor superfamily member 1A)
- TNFSF13B (TNF superfamily member 13b)
- TSPAN8 (tetraspanin 8)
